Organism: Drosophila melanogaster
Source: Alliance of Genome Resources curated wild-type expression

Genes expressed here (1):
- ninaG (ninaG): (third instar larval stage, in situ reporter) PMID:31447373

Structure: lch5 scolopidial ligament cell
Ligament cell of an lch5 chordotonal organ in the larva (Halachmi et al., 2016). It is located at the axonal end of the scolopale and there is one for each of the five scolopidia per lch5 organ (Halachmi et al., 2016).
Identifier: FBbt:00049592
Parent terms: is a scolopidial ligament cell; part of abdominal lateral pentascolopidial chordotonal organ lch5
